Transcription factor: SIX2 (SIX homeobox 2)
Species: Homo sapiens
Database: ChEA3 tissue library, colon
Content: genes co-expressed with the factor in samples of this tissue

Co-expressed genes (300):
S100A1, MYBPC2, RP11-240B13.2, OTOL1, OC90, COL2A1, COL11A2, OTOG, PCDHB5, PENK, MIA, OTOGL, OTOS, SALL3, KCNK3, PCDHGA3, BRICD5, ALOX15, RP11-96L14.8, IGFBP2, SOX10, FBN3, TMPRSS5, GAL3ST3, PCDHB2,
MIA-RAB4B, UGT1A12P, RP11-618I10.3, PLXNA4, OTOA, OTOP1, SIX1, TNFRSF19, SFRP1, EYA4, PROSER1, CLDN9, PCDHA12, RLBP1, COL11A1, FAM222A, SALL2, CMYA5, ALDH1A3, CIB4, F2RL2, COL9A1, SCG5, FBXO2, GPBAR1,
ANO1, TGFB2, ETV1, MROH5, SYNPR, COL9A2, ALDH1A2, OBSL1, CNMD, CLDN6, CLDN24, TRPC3, UGT2B24P, LY6H, LYRM2, FOXJ1, GDF11, TRPV4, COL9A3, BCHE, RIMBP2, DEFB124, NLGN3, DPP10, PHLDA1,
PAQR6, SV2A, FBXO10, PLEKHG4B, HMGN1P13, PTMS, CFC1B, OBSCN, IGLV3-26, IGF2, ARNT2, OR7E101P, CNGA2, USP40, MEX3A, TENM4, PCDHA11, NAB2, FOXP4, DOCK3, RTL5, SPARC, COXFA4L2, CDK4, MATN3,
PRR36, PHC1, ASPNAT, DBNDD1, CRY1, TMOD1, SMO, RP11-445P17.6, REM1, MLF2, SLC27A6, TRDJ3, CTHRC1, CTD-2005D20.1, ADAMTS7P3, AIF1L, UGT2B17, COL27A1, PNMA8A, SGCZ, GPR20, BCL9, MED15P8, TRAJ24, PRKCG,
PLOD1, HSP90B1, SHMT2, TUSC3, GAS2, CALY, SPOPL, PAX2, SORCS2, PEX5, KIF1A, ANKRD52, TPI1, NKX3-2, P3H3, PRRC2B, GDPD5, OPCML, HNRNPA1, ETV4, KRTAP21-1, LDHB, KCNJ12, FKBP10, PRKCQ,
EYA1, SPRY4, WASF1, THSD7B, STXBP1, ATP4A, IL17RD, CYP46A4P, PCDHGB7, CD276, OGDHL, JPH4, UGT2B4, KIT, NXPH4, FOXG1, SCARB1, UGT2B10, RGS7BP, OSR1, SAMD4B, PCDHGB4, TRIB2, CAPSL, TIMELESS,
SMARCD1, SFRP4, LAPTM4B, GANAB, CNP, AC073415.2, LIF, CTD-2318O12.1, NR0B1, ATN1, IRX5, MANSC4, MAGED2, HAO2, TRAJ7, CLEC11A, EFNB3, CH507-152C13.4, TRAJ30, DPY19L2P5, NT5C1A, GAD1, PCDHB17P, SMTNL2, MAGEA12,
MYOD1, RP11-1267H10.4, SHOX2, RP11-551L14.7, GAPDH, GDF1, PHGDH, SRIP2, CSAG4, NINL, LMO2, LDLRAD3, GLP2R, ARHGEF19, FGFRL1, ELOVL5, NT5DC2, PRKAR1A, CLSTN3, SMG5, NCKAP5L, TRAJ4, MAPRE1, FUS, CUL7,
CTC-360G5.8, DLX1, HSPE1P21, SOBP, UMOD, TPX2, GLIS2, RP11-740C1.2, PLAGL2, ANP32E, NLGN2, USP5, AQP2, NPTXR, PLD3, DMRT3, NONO, HMGB3P7, HNRNPA0, ELAVL1, SLC23A2, ARSI, FRAS1, ZNF664, CADM4,
TOMM20, TMEM200C, HMGXB3, IPO9, MRFAP1, TP53BP2, S100A2, SIX4, MN1, TENM3, RNF187, AC069257.6, SOX12, PTGES3, SRSF9, SMARCA1, RAI1, KHDRBS1, PGF, ZNF512B, FADS2, ITGB8, IRX1, AL022345.7, LAMA5,
KIRREL1, TOMM34, INS-IGF2, SLAIN1, PRRC2A, UGT2B7, KIF5C, ALG1L12P, PATZ1, RRAGD, FGFR1, PAICS, CBX1, VWA5B2, ACSS3, GDF2, BNIP3, PIP4K2B, IBA57, FMNL2, ENTREP3, ERF, FBXO17, FTLP12, ISYNA1
